Organism: Homo sapiens
Source: Enrichr library MAGMA Drugs and Diseases
Set type: genes mapped to variants associated with a trait
Resource: https://github.com/nybell/drugsets/tree/main/DATA/GENESETS

Genes (27):
- ADRA1A (adrenoceptor alpha 1A)
- ADRA1B (adrenoceptor alpha 1B)
- ADRA1D (adrenoceptor alpha 1D)
- ADRA2A (adrenoceptor alpha 2A)
- ADRA2B (adrenoceptor alpha 2B)
- ADRA2C (adrenoceptor alpha 2C)
- ADRB1 (adrenoceptor beta 1)
- ADRB2 (adrenoceptor beta 2)
- ADRB3 (adrenoceptor beta 3)
- APEX1 (apurinic/apyrimidinic endodeoxyribonuclease 1)
- BLM (BLM RecQ like helicase)
- COMT (catechol-O-methyltransferase)
- DRD1 (dopamine receptor D1)
- EHMT2 (euchromatic histone lysine methyltransferase 2)
- FEN1 (flap structure-specific endonuclease 1)
- KDM4A (lysine demethylase 4A)
- MAPT (microtubule associated protein tau)
- MBNL1 (muscleblind like splicing regulator 1)
- PAH (phenylalanine hydroxylase)
- POLH (DNA polymerase eta)
- POLI (DNA polymerase iota)
- POLK (DNA polymerase kappa)
- RECQL (RecQ like helicase)
- SLC18A1 (solute carrier family 18 member A1)
- SLC18A2 (solute carrier family 18 member A2)
- TDP1 (tyrosyl-DNA phosphodiesterase 1)
- VDR (vitamin D receptor)

Set: Norepinephrine
